pyridoxal phosphatase activity
Mus musculus, Gene Ontology annotations

Catalysis of the reaction: pyridoxal 5'-phosphate + H2O = pyridoxal + phosphate.

Identifier: GO:0033883
Parent terms: is a phosphatase activity
Aspect: molecular function
Evidence codes: IBA biological aspect of ancestor; IDA direct assay; IEA electronic annotation; ISO sequence orthology; ISS sequence or structural similarity

Genes annotated directly (3):
- Alpl (alkaline phosphatase, liver/bone/kidney): enables, ISS; IEA; ISO
- Pdxp (pyridoxal (pyridoxine, vitamin B6) phosphatase): enables, IDA PMID:24338473; IDA PMID:24338687; IDA (has input pyridoxal 5'-phosphate(2-)) PMID:24338687; IDA PMID:25783190; 3 more
- Phospho2 (phosphatase, orphan 2): enables, IEA; ISS; ISO
